# GOMF_16_HYDROXYPALMITATE_DEHYDROGENASE_ACTIVITY

Organism: Mus musculus
Source: MSigDB 2026.2.Mm, GO molecular function

16-hydroxypalmitate dehydrogenase activity

Members (8):
- Cyp4a10 (cytochrome P450, family 4, subfamily a, polypeptide 10)
- Cyp4a12a (cytochrome P450, family 4, subfamily a, polypeptide 12a)
- Cyp4a12b (cytochrome P450, family 4, subfamily a, polypeptide 12B)
- Cyp4a14 (cytochrome P450, family 4, subfamily a, polypeptide 14)
- Cyp4a29 (cytochrome P450, family 4, subfamily a, polypeptide 29)
- Cyp4a30b (cytochrome P450, family 4, subfamily a, polypeptide 30b)
- Cyp4a31 (cytochrome P450, family 4, subfamily a, polypeptide 31)
- Cyp4a32 (cytochrome P450, family 4, subfamily a, polypeptide 32)

Exact source: GO:0103002
